# spliceosomal tri-snRNP complex assembly

Organism: Macaca mulatta
Source: Gene Ontology annotations
Aspect: biological process
Evidence codes: IBA biological aspect of ancestor; IEA electronic annotation

The formation of a tri-snRNP complex containing U4 and U6 (or U4atac and U6atac) snRNAs and U5 snRNAs and associated proteins. This includes reannealing of U4 and U6 (or U4atac and U6atac) snRNAs released from previous rounds of splicing to reform the U4/U6 snRNP (or U4atac/U6atac snRNP) as well as the subsequent association of the U5 snRNP with the U4/U6 snRNP (or U4atac/U6atac snRNP) to form a tri-snRNP that is ready to reassemble into another spliceosome complex.

Genes annotated directly: involved in, IEA (6):
- PRPF3 (pre-mRNA processing factor 3)
- PRP4K (pre-mRNA processing factor kinase PRP4K)
- PRPF31 (pre-mRNA processing factor 31)
- SART3 (spliceosome associated factor 3, U4/U6 recycling protein)
- PRPF19 (pre-mRNA processing factor 19)
- PRPF8 (pre-mRNA processing factor 8)

Genes annotated directly: involved in, IBA; IEA (4):
CD2BP2, LOC719351, USP4, TSSC4

Identifier: GO:0000244
Synonyms: assembly of spliceosomal tri-snRNP; spliceosomal tri-snRNP assembly
Parent terms: is a spliceosomal snRNP assembly
